Organism: Gallus gallus
Source: Gene Ontology annotations
Aspect: biological process
Evidence codes: ISS sequence or structural similarity

Genes annotated directly (1):
- MSTN (myostatin): involved in, ISS

GO term: negative regulation of myoblast proliferation
Any process that stops, prevents or reduces the frequency, rate or extent of myoblast proliferation.
Identifier: GO:2000818
Parent terms: is a negative regulation of cell population proliferation; is a regulation of myoblast proliferation
Regulates: negatively regulates myoblast proliferation
